insulin receptor activity
Caenorhabditis elegans, Gene Ontology annotations

Combining with insulin receptor ligand and transmitting the signal across the plasma membrane to initiate a change in cell activity.

Identifier: GO:0005009
Synonyms: insulin-activated receptor activity
Parent terms: is a transmembrane receptor protein tyrosine kinase activity; is a protein-hormone receptor activity
Aspect: molecular function
Evidence codes: IBA biological aspect of ancestor; ISS sequence or structural similarity

Genes annotated directly (1):
- daf-2 (Insulin-like receptor subunit beta;Protein kinase domain-containing protein;receptor protein-tyrosine kinase): enables, IBA; ISS PMID:9252323
